# protein localization to microtubule plus-end

Organism: Canis lupus familiaris
Source: Gene Ontology annotations
Aspect: biological process
Evidence codes: IBA biological aspect of ancestor; IEA electronic annotation

A process in which a protein is transported to, or maintained in, a location at a microtubule plus-end.

Genes annotated directly (2):
- GAS2L1 (growth arrest specific 2 like 1): involved in, IBA; IEA
- GAS2L2 (growth arrest specific 2 like 2): involved in, IBA; IEA

Further genes annotated to more specific terms (1):
- ABL1 (ABL proto-oncogene 1, non-receptor tyrosine kinase)

Identifier: GO:1904825
Synonyms: protein localisation to microtubule plus-end
Parent terms: is a protein localization to microtubule end
Child terms with annotated genes: protein localization to cytoplasmic microtubule plus-end (1)
